Organism: Homo sapiens
Source: Probes & Drugs

Targets (8):
- ALDH1A1 (aldehyde dehydrogenase 1 family member A1): biochemical pActivity 4.4
- AMPC: biochemical pActivity 5.4
- HPGD (15-hydroxyprostaglandin dehydrogenase): biochemical pActivity 4.55
- KDM4E (lysine demethylase 4E): biochemical pActivity 4.5
- LMNA (lamin A/C): biochemical pActivity 4.7
- MAPT (microtubule associated protein tau): biochemical pActivity 4.4
- RORC (RAR related orphan receptor C): biochemical pActivity 4.58
- TDP1 (tyrosyl-DNA phosphodiesterase 1): biochemical pActivity 4.5

Compound: MMV665813
